# ZMYND10-AS1

Organism: Homo sapiens
Source: miEAA, NPInter mature

microRNAs (1):
hsa-miR-106a-3p
